Organism: Caenorhabditis elegans
Source: WormEnrichr library GO Biological Process AutoRIF
Set type: genes linked to the term through PubMed papers that mention both

Genes (46):
- sir-2.1 (NAD-dependent protein deacetylase sir-2.1)
- aak-2 (5'-AMP-activated protein kinase catalytic subunit alpha-2)
- lag-2 (Protein lag-2)
- fbf-2 (Fem-3 mRNA-binding factor 2)
- sup-26 (RRM domain-containing protein)
- lin-12 (lin-12/Notch intracellular domain)
- end-1 (GATA-type domain-containing protein)
- gld-2 (Poly(A) RNA polymerase gld-2;polynucleotide adenylyltransferase)
- gld-1 (Female germline-specific tumor suppressor gld-1)
- unc-130 (Forkhead box protein unc-130)
- sem-2 (Transcription factor sem-2)
- elt-2 (Transcription factor elt-2)
- end-3 (GATA-type domain-containing protein)
- lin-14 (Protein lin-14)
- unc-3 (Transcription factor unc-3)
- lab-1 (Long arms of the bivalent protein 1)
- egl-43 (Zinc finger protein egl-43)
- age-1 (Phosphatidylinositol 3-kinase age-1)
- oig-1 (Immunoglobulin domain-containing protein oig-1)
- fbf-1 (Fem-3 mRNA-binding factor 1)
- unc-55 (Nuclear hormone receptor unc-55)
- ced-3 (Cell death protein 3 subunit p17)
- mrpl-36 (Ribosomal protein)
- ham-1 (Stork-head box protein ham-1)
- fipp-1 (Pre-mRNA polyadenylation factor Fip1 domain-containing protein)
- cpsf-4 (Cleavage and polyadenylation specificity factor subunit 4)
- unc-129 (BMP-like protein unc-129)
- unc-30 (Homeobox domain-containing protein;Homeobox protein unc-30)
- fog-1 (RRM domain-containing protein)
- egl-1 (Programmed cell death activator egl-1)
- ari-1.1 (E3 ubiquitin-protein ligase ari-1.1)
- ubc-18 (Ubiquitin-conjugating enzyme E2 ubc-18)
- mes-1 (Protein mes-1)
- daf-2 (Insulin-like receptor subunit beta;Protein kinase domain-containing protein;receptor protein-tyrosine kinase)
- lin-22 (Helix-loop-helix protein lin-22)
- pash-1 (DRBM domain-containing protein)
- sem-4 (Spalt-like protein sem-4)
- pie-1 (Pharynx and intestine in excess protein 1)
- nhr-67 (Nuclear hormone receptor family member nhr-67)
- cpb-3 (Cytoplasmic polyadenylation element-binding protein 3)
- daf-16 (Forkhead box protein O)
- sma-9 (Transcription factor sma-9)
- nhr-25 (Nuclear hormone receptor family member nhr-25)
- lin-3 (EGF-like domain-containing protein;Protein lin-3)
- elt-7 (Transcription factor elt-7)
- cpb-1 (Cytoplasmic polyadenylation element-binding protein 1)

Gene set: regulation of cell differentiation (GO:0045595)
